# PMC8057695-NIHMS1684392-supplement-2.csv--Table S1 TPM Of Common Differential Expressed Genes In Jeko-1 And SP49 IR Vs Sen Cells INSR

Organism: Homo sapiens
Source: Enrichr library Rummagene kinases
Set type: gene sets mined from supplementary tables of open-access papers
Resource: https://rummagene.com/

Genes (1354):
AAGAB, AAMP, AARS1, ABCB10, ABCB9, ABCE1, ABHD10, ABHD17C, ABHD8, ABI3, ABR, ABRACL, ACAD8, ACAD9, ACADM, ACAP3, ACAT1, ACER3, ACSF2, ACSL3, ACSL5, ACSS2, ADA, ADAM22, ADAP1,
ADGRB2, ADH5, ADSS2, AFG3L2, AGO1, AGO4, AGTPBP1, AGTRAP, AHCTF1, AHNAK, AHSA1, AIDA, AIFM1, AIMP1, AIP, AK4, AK4P3, AKIP1, AKNA, AKR1B1, ALDH18A1, ALDOA, ALKBH2, ALKBH5, ALPK1,
AMBRA1, AMPD3, ANAPC16, ANAPC5, ANGEL2, ANGPTL6, ANKRD10, ANKRD12, ANKRD34A, ANKRD39, ANKRD44, ANKZF1, ANP32E, ANXA5, ANXA7, API5, APOL1, APOL2, APP, ARAP1, ARF3, ARF6, ARFGAP1, ARFGAP2, ARG2,
ARHGAP1, ARHGAP19, ARHGAP24, ARHGAP25, ARHGAP31, ARHGDIB, ARHGEF18, ARHGEF40, ARHGEF6, ARHGEF7, ARID3B, ARID5B, ARL2, ARL4A, ARL6IP5, ARL8B, ARMC5, ASRGL1, ATAD2, ATF1, ATF2, ATF5, ATF6B, ATG13, ATG16L2,
ATG7, ATP13A1, ATP1B1, ATP5F1A, ATP5MJ, ATP6V0A1, ATP6V1D, ATP6V1E1, ATRAID, ATXN10, ATXN7L3, AURKA, AURKB, AVEN, B3GALNT2, B3GALT6, BACH1, BAG1, BAIAP2, BARD1, BASP1, BATF, BAZ2A, BBC3, BCL2L1,
BCL3, BCR, BHLHE40, BID, BLK, BLOC1S6, BMF, BMP2K, BNIP3L, BRD3, BRD3OS, BTG1, BUD23, CALM1, CAMSAP3, CAPN1, CAPRIN1, CAPZA1, CARD19, CARS1, CASP3, CASP7, CAT, CBLB, CBX1,
CCDC112, CCDC12, CCDC6, CCDC74A, CCDC74B, CCDC88A, CCDC92, CCNB1, CCND1, CCND3, CCNF, CCPG1, CCR7, CCT6A, CD151, CD1D, CD2AP, CD38, CD40, CD63, CD72, CD81, CD83, CD84, CDC42SE2,
CDC6, CDCA5, CDIP1, CDK14, CDK2AP2, CDKN1B, CDYL, CELF1, CENPA, CEP43, CEP70, CERT1, CFAP119, CFLAR, CHAF1B, CHCHD2, CHCHD2P9, CHD3, CHMP7, CHORDC1, CHST14, CIB1, CIRSR, CKAP2L, CLCN3,
CLDN12, CLIC4, CLIP1, CLPB, CLSTN1, CMTM6, CNOT10, CNOT9, CNPPD1, CNST, COG2, COG3, COL19A1, COL27A1, COMMD2, COMMD6, COMMD9, COPG2, COPS7B, COX20, CPNE3, CPPED1, CPSF4, CPT1A, CRAMP1,
CRELD1, CRELD2, CROT, CRTC1, CRY2, CRYBG3, CSNK1G3, CSRP1, CSTF1, CSTPP1, CTDSP1, CTNNA1, CTNNB1, CTR9, CTSB, CTSC, CTSD, CTSH, CTSZ, CUL1, CUL3, CUL7, CWC27, CXCR5, CYBB,
CYLD, CYRIA, DAZAP1, DCAF15, DCAF5, DCLRE1C, DCP1A, DCP2, DCTN5, DDAH2, DDB2, DDIT3, DDIT4, DDX50, DEAF1, DEK, DENND5A, DENR, DERL1, DESI2, DGKQ, DHX15, DIAPH2, DIP2C, DIPK1B,
DIS3, DLD, DLST, DMTF1, DNAJA1, DNAJB2, DNAJC19, DNAJC2, DNMBP, DNPEP, DOCK10, DOK3, DOT1L, DPCD, DPY19L1, DPY19L3, DRAM2, DROSHA, DSE, DSTN, DTD2, DTX3L, DTYMK, DUSP3, DYM,
DYNC1LI1, EAF1, EAF2, EBNA1BP2, ECHDC1, EEF1AKMT4, EEF1D, EEF2K, EEIG2, EGLN1, EHD1, EIF1B, EIF2AK1, EIF2AK4, EIF3D, EIF3H, EIF3L, EIF3M, EIF5, ELL2, ELL3, ELOVL6, ELP3, ELP4, EMB,
EMC3, ENO1, ENTPD1, ENTPD4, EPM2A, ERAL1, ERICH1, ERLIN2, ESD, ESYT1, ESYT2, EXO1, EXOSC10, EXOSC4, EZR, FADD, FADS2, FAM110A, FAM167A, FAM220A, FAM220BP, FAM234A, FAM53B, FAM53C, FAM89B,
FAM91A1, FANCE, FANCM, FAR1, FARSB, FASN, FBH1, FBXL6, FBXO3, FBXO38, FBXW7, FCF1, FCHO1, FCRL3, FCRL5, FDFT1, FERMT3, FES, FGF11, FGFR1, FH, FIP1L1, FIS1, FITM2, FKBP11,
FKBP3, FKBP4, FKTN, FLCN, FLI1, FMNL3, FOXK2, FOXN3, FOXP1, FRG1, FUT8, GABPB1, GADD45A, GALNT6, GANAB, GAPDH, GARRE1, GART, GAS7, GATB, GCSAM, GDE1, GDPD5, GFI1, GFOD1,
GFUS, GGACT, GGCT, GGT7, GIN1, GINM1, GLA, GLB1, GLOD4, GLRX5, GM2A, GMFB, GMPR2, GNA11, GNA12, GNAI3, GNAZ, GNB2, GNL1, GNPDA1, GORASP2, GPATCH11, GPBP1, GPC1, GPI,
GPR183, GPX4, GRB2, GRSF1, GSK3B, GSKIP, GSTCD, GSTM4, GSTP1, GTF2E1, GTF2F2, GTF2H1, GTF2I, GTF2IRD2, GTF2IRD2B, GTF3C1, GTF3C3, GTPBP4, HACD3, HAGH, HAUS4, HAUS8, HCK, HCLS1, HDAC4,
HDAC5, HDAC7, HECTD3, HERPUD1, HERPUD2, HES6, HFE, HGH1, HGSNAT, HIGD1A, HILPDA, HIP1, HIVEP1, HIVEP2, HIVEP3, HJURP, HMG20B, HMGB1, HMGB2, HMGN3, HMMR, HNRNPA2B1, HOMER1, HOMER3, HPCAL1,
HPF1, HPS1, HPS5, HROB, HSD17B12, HSDL2, HSPA13, HSPA9, HSPD1, HUS1, HVCN1, HYCC2, IAH1, ICAM2, ID2, IER3IP1, IFI35, IFNAR2, IFNGR1, IFNGR2, IFT27, IGF1R, IGSF8, IKZF1, IKZF3,
IL16, IL27RA, IL2RG, IMP4, INCENP, ING1, INHBE, INIP, INO80D, INO80E, INPP5D, INPP5J, INSIG2, INSR, INTS10, INTS12, INTS15, IPO11, IPO7, IQSEC1, IRF2, IRF4, IRF5, IRS1, ISCA2,
ISY1, ISY1-RAB43, ITCH, ITFG1, ITGA3, ITGAL, ITGB1BP1, ITM2B, ITPK1, ITPKB, IVD, JAGN1, JAK3, JCHAIN, JOSD1, JPT1, JUNB, KAT5, KATNAL2, KBTBD4, KCNAB2, KCNN1, KCNQ5, KDM2B, KDM3A,
KDSR, KHDC1, KHDC1L, KIAA0040, KIAA1549, KIAA2013, KIF18A, KIF2C, KIF4A, KIF4B, KLC1, KLF6, KLF8, KLF9, KLHL15, KLHL28, KLHL30, KPNA3, KREMEN1, KSR1, LAMTOR1, LAMTOR3, LANCL2, LAPTM5, LARP7,
LARS2, LASP1, LBR, LCLAT1, LDHA, LEF1, LEMD2, LGALS3BP, LGALS9, LGALS9B, LGALS9C, LHFPL2, LMNB2, LMO4, LPCAT1, LPCAT4, LRP11, LRPPRC, LRRC14, LRRC23, LRRC57, LRRC8D, LRRFIP1, LRTOMT, LSM12,
LSM14A, LSM14B, LSM3, LSM6, LSS, LTA4H, LYN, MACF1, MAD1L1, MAD2L1, MADD, MAFG, MAGED2, MAGT1, MAN1A1, MANF, MAP1S, MAP2K2, MAP3K11, MAP3K2, MAP3K21, MAP3K5, MAP3K8, MAP3K9, MAP4,
MAPK1IP1L, MAPK9, MAPKAPK5, MARCKS, MARCKSL1, MARK3, MBIP, MBTPS1, MCCC2, MCL1, MCM2, MCTP1, MCTS1, MDK, ME2, MECR, MED13L, MED30, MEMO1, MEST, METTL15, METTL15P1, MFAP3, MFN2, MFNG,
MFSD6, MGLL, MIA3, MICU1, MIIP, MKNK2, MKRN1, MKRN4P, MLF2, MLH1, MLLT11, MOAP1, MOB3A, MOSPD2, MOV10, MPHOSPH6, MPI, MPP1, MPP2, MPZL1, MRFAP1, MRFAP1L1, MRGBP, MRPL11, MRPL13,
MRPL21, MRPL24, MRPL30, MRPL44, MRPL9, MRPS10, MRPS21, MRPS31, MRPS35, MS4A1, MSANTD3, MSANTD3-TMEFF1, MTCH2, MTERF4, MTFR1L, MTFR2, MTHFD1L, MTMR1, MTMR10, MTMR9, MTREX, MTRFR, MTSS1, MVB12B, MVD,
MYG1, MYH11, MYO1C, NAA11, NAT10, NCK2, NDUFB10, NDUFS3, NDUFV1, NEDD9, NEK3, NEO1, NFATC2, NFE2L1, NFIC, NFKB2, NFKBIA, NFKBID, NFKBIE, NFKBIZ, NFXL1, NGLY1, NGRN, NIPSNAP2, NIT1,
NLGN2, NLRP2, NLRP7, NOL3, NOP16, NOPCHAP1, NOTCH2, NOVA2, NPEPPS, NPM1, NPRL3, NR2C2AP, NRARP, NRBF2, NRN1, NSMCE2, NSUN2, NSUN4, NT5C3B, NT5DC1, NUAK2, NUB1, NUDT16, NUDT19, NUDT5,
NUMB, NUP153, NUP210, NUP58, ODAD3, OGFRL1, OPN3, OPTN, ORC1, ORC5, OSBP, OTUB1, OXA1L, OXNAD1, OXSR1, P2RY10, P4HA1, PACSIN1, PAIP2, PAPOLA, PAQR7, PARD3, PARP1, PARP11, PARP6,
PARVB, PASK, PATZ1, PBXIP1, PCBD1, PCCB, PCLAF, PDE12, PDE4DIP, PDGFA, PDHB, PDHX, PDXDC1, PDXDC2P, PEDS1, PEDS1-UBE2V1, PEX16, PEX3, PFKFB4, PGM1, PGM2, PGP, PHACTR1, PHF2, PHF6,
PHYKPL, PI4K2B, PIAS1, PIAS2, PICALM, PIGN, PIGY, PIK3AP1, PIM2, PIP4K2B, PIP5K1B, PITPNC1, PITPNM1, PKHD1L1, PKIA, PKIG, PKM, PLA2G15, PLAGL2, PLCG2, PLD3, PLEK, PLEKHA2, PLEKHA3, PLEKHM3,
PLEKHO1, PLK1, PLK3, PLP2, PLPBP, PLPPR2, PLRG1, PLXNA1, PMPCB, PNOC, POLD2, POLL, POLQ, POLR2A, POLR2E, POU2F2, PPA2, PPIB, PPIF, PPM1D, PPME1, PPP1R13B, PPP1R16A, PPP1R3F, PPP1R7,
PPP1R9B, PPP2CB, PPP2R3C, PPP2R5C, PPP2R5E, PPP3CA, PPP3R1, PPP4R2, PPT2, PRADC1, PRCP, PRDM15, PRDX3, PRDX4, PRDX5, PREX1, PRICKLE3, PRKCD, PRKCG, PRKCSH, PRMT3, PRNP, PRORP, PRPF8, PRPS1,
PRR29, PSAT1, PSEN2, PSMA1, PSMA6, PSMB1, PSMC2, PSMC3, PSMC6, PSMD1, PSMD10, PSMD9, PSME1, PSMG1, PSMG3, PTGR3, PTMA, PTP4A2, PTPN1, PTPN23, PTPN6, PTPN9, PUM3, PWP1, QSER1,
QSOX1, RAB11FIP2, RAB11FIP4, RAB1B, RAB1C, RAB27A, RAB30, RAB5A, RAB5B, RAB5C, RAB6A, RAB6C, RAB6D, RABAC1, RABEPK, RABGAP1, RAC3, RACK1, RAD21, RAD23B, RAD51AP1, RAD51B, RALB, RALGAPA1, RAMAC,
RAMACL, RANBP10, RAP1A, RAPGEF2, RARA, RASA2, RASSF2, RASSF4, RBBP8, RBFA, RBM15, RBM17, RBM22, RBM34, RBM42, RBMX, RBSN, RCAN1, RCC1, RCHY1, RCSD1, RDH13, REC8, REEP3, REL,
RELB, RER1, RFK, RFXANK, RGL1, RGMB, RHBDD1, RHOBTB3, RHOQ, RILPL2, RIMOC1, RIOK1, RIOK3, RIPOR1, RIPOR2, RITA1, RMC1, RNASEH2B, RNASET2, RNF113A, RNF121, RNF141, RNF145, RNF185, RNF20,
RNF38, RNF4, RP9, RPA1, RPA3, RPE, RPEL1, RPL10A, RPL17, RPL22, RPL23, RPL27A, RPL3, RPL36A, RPL37A, RPL37AP8, RPL39, RPL39L, RPL6, RPS12, RPS17, RPS18, RPS26, RPS26P11, RPS27,
RPS3, RPS6, RPS6KA1, RPS6KA2, RPS8, RPSA, RPSA2, RRAGC, RSBN1, RTF2, RTN4, RTN4IP1, RUFY1, S100A11, S100A13, S100A4, S100PBP, SAAL1, SACM1L, SARAF, SARDH, SAT1, SBF2, SCCPDH, SCPEP1,
SDHA, SEC13, SEC22C, SEL1L, SEL1L3, SEMA4B, SEMA7A, SERGEF, SERINC5, SERPINB9, SETD1A, SETD5, SETD7, SETDB2, SFXN4, SGCB, SGO1, SGPP1, SGSH, SGTB, SH2B2, SH3BP2, SH3KBP1, SHARPIN, SHMT1,
SHPK, SHROOM1, SIGLEC10, SIGLEC11, SIGLEC16, SIGMAR1, SIMC1, SINHCAF, SIPA1, SKA1, SKIL, SLC16A3, SLC1A5, SLC20A2, SLC23A2, SLC25A33, SLC25A4, SLC25A5, SLC26A11, SLC2A14, SLC2A3, SLC2A6, SLC35A5, SLC35B2, SLC35C1,
SLC35D4, SLC35E3, SLC35F2, SLC37A2, SLC37A4, SLC38A1, SLC38A2, SLC38A9, SLC39A6, SLC39A9, SLC3A2, SLC46A3, SLC7A5, SLCO3A1, SLCO4A1, SLMAP, SLU7, SMAD1, SMAD2, SMG9, SMIM14, SMIM15, SNAI1, SNAPIN, SNN,
SNX12, SNX25, SNX30, SNX6, SOS2, SP110, SP140, SP140L, SPA17, SPAG7, SPATA20, SPATC1L, SPHK1, SPI1, SPOUT1, SPPL3, SPRED1, SQLE, SRD5A1, SREBF2, SRGN, SRM, SRSF4, SS18L2, SSR1,
SSR4, ST6GAL1, ST6GALNAC6, STARD5, STK10, STK11IP, STK25, STK26, STK38, STK38L, STK39, STRBP, STT3B, STX2, STYX, STYXL1, SUCLG1, SUCLG2, SUGT1, SUMF2, SWAP70, SYMPK, SYNJ2BP, SYT11, TADA3,
TAF1D, TAF2, TAF4B, TAF6, TAF7, TALDO1, TANGO2, TAOK3, TARBP1, TARS1, TATDN1, TAX1BP1, TBC1D1, TBC1D25, TBC1D31, TBC1D32, TBKBP1, TBL1XR1, TBPL1, TCAF2, TCAF2C, TCEA1, TCEA2, TCP1, TENT2,
TESK1, TFB1M, TFB2M, TFDP2, TFE3, TFG, TFRC, THOC3, TICAM1, TIFA, TIMM17B, TIMM23, TIMM23B, TIMM50, TIPE1, TKT, TM7SF2, TM9SF4, TMED10, TMEFF1, TMEM101, TMEM119, TMEM131, TMEM154, TMEM165,
TMEM184C, TMEM192, TMEM201, TMEM41B, TMEM43, TMEM50A, TMEM62, TMEM63B, TMEM65, TMEM87A, TMF1, TMUB2, TNFAIP3, TNFRSF13B, TNFRSF14, TNFRSF1B, TOGARAM1, TOLLIP, TOMM5, TOMM7, TOMT, TOP1MT, TOP2A, TOX2, TP63,
TPCN1, TPD52L2, TPI1, TRAF4, TRAF5, TRAPPC11, TRIM13, TRIM21, TRIM24, TRIM28, TRIM32, TRIM38, TRIM59, TRIP10, TRMT2B, TRPM4, TRPS1, TSEN15, TSG101, TSHZ1, TSPAN17, TSPAN4, TSTD1, TTC1, TTC7A,
TTI2, TUBB3, TUBB6, TUBGCP5, TWSG1, TXNL4A, TYK2, UBA2, UBA6, UBB, UBE2C, UBE2H, UBE2L6, UBE2Q2, UBE3D, UBE4B, UBIAD1, UCHL3, UCP2, UFD1, UGDH, UIMC1, UQCRC2, URB2, URGCP,
UROS, USP22, USP38, USP48, USP53, USP9X, UTP6, VAMP8, VAV1, VCL, VDAC2, VIM, VKORC1L1, VPS25, VPS37C, VPS53, VRK2, WARS1, WDR12, WDR17, WDR7, WDR70, WDR81, WHAMM, WIPF1,
WNT10A, WNT5B, WTAP, XRRA1, YARS1, YBX3, YIF1A, YIPF4, YIPF5, YTHDC2, YTHDF1, ZBED5, ZBTB17, ZBTB2, ZBTB25, ZBTB46, ZC3H12A, ZC4H2, ZCCHC7, ZCCHC9, ZDHHC21, ZDHHC4, ZDHHC9, ZFHX3, ZFP1,
ZFP41, ZFP82, ZFPL1, ZFYVE1, ZHX1, ZKSCAN8, ZMIZ1, ZMYM5, ZNF136, ZNF217, ZNF236, ZNF25, ZNF251, ZNF362, ZNF394, ZNF395, ZNF408, ZNF418, ZNF496, ZNF654, ZNF689, ZNF706, ZNF710, ZNF780A, ZNF839,
ZNF880, ZNHIT6, ZRANB2, ZSWIM4

Study: PMC8057695
